Organism: Mus musculus (genes given as human orthologs)
Source: Harmonizome dataset MPO Gene-Phenotype Associations
Set type: phenotype
Association: gene-phenotype associations from phenotyping studies of knockout mice
Measurement: association by various assays depending on phenotype

Genes (11):
- AXIN2 (axin 2)
- DUSP6 (dual specificity phosphatase 6)
- ERF (ETS2 repressor factor)
- FGFR1 (fibroblast growth factor receptor 1)
- FGFR2 (fibroblast growth factor receptor 2)
- FREM1 (FRAS1 related extracellular matrix 1)
- GLI3 (GLI family zinc finger 3)
- HDAC4 (histone deacetylase 4)
- TGFBR1 (transforming growth factor beta receptor 1)
- THRB (thyroid hormone receptor beta)
- TWIST1 (twist family bHLH transcription factor 1)

Gene set: premature intramembranous bone ossification
early onset of bone formation in bones that form without a cartilaginous intermediate including the cranium and clavicle (Mammalian Phenotype Ontology, MP_0003418)
Link: http://www.informatics.jax.org/searches/Phat.cgi?id=MP:0003418
